Protein kinase CK2 complex
Homo sapiens, Enrichr library Jensen COMPARTMENTS

Set type: proteins located in a subcellular compartment
Resource: http://compartments.jensenlab.org/

Genes (302):
AIRIM, AKAP4, AKR7A3, AKT1, AMTN, ANK3, ANP32B, AP1M2, AP2M1, ARAF, ARID4A, ARRB1, ARRB2, ASPN, ATF4, ATM, ATP11B, ATP6V1F, BDP1, BGLAP, BPIFA2, BRD1, CABIN1, CABP2, CABP4,
CACYBP, CALD1, CALM1, CALM2, CALM3, CAMK1, CAPS, CCL16, CDC25C, CDC34, CDC37, CDIPT, CDK1, CDK11B, CDK2, CDK5, CDK7, CDK8, CDKN1A, CETN1, CFDP1, CGN, CHEK1, CHKA, CLTB,
CNR2, COPS7A, COX5A, CPD, CPZ, CREB1, CSN2, CSNK1A1, CSNK1E, CSNK2A1, CSNK2A2, CSNK2B, CTNNB1, DDHD1, DDX42, DHPS, DHRS11, DNAJC15, DRAP1, DSPP, DUSP7, DVL2, DYM, DYRK1A, ECEL1,
EEF1B2, EEF1D, EEF2, EGF, EGR1, EIF1AY, EIF2AK1, EIF2B5, EIF2S1, EIF2S2, EIF5, EIF5A, EPHA3, ETS1, FAF1, FAR1, FGR, FKBP3, FOS, FPR3, FURIN, GGNBP2, GMNN, GRIN2A, GRIN2B,
GTF2A2, GTF2F1, H1-0, H2AX, H2BC21, H4C1, H4C11, H4C12, H4C13, H4C14, H4C15, H4C16, H4C2, H4C3, H4C4, H4C5, H4C6, H4C8, H4C9, HCLS1, HDAC1, HDAC2, HDGF, HHEX, HMGB4,
HMGN1, HNF4A, HOXB6, HPGDS, HSA-MIR-186-5P, HSA-MIR-216B-5P, HSA-MIR-337-3P, HSP90AA1, HSP90B1, HSPA1L, HSPA4, HSPA8, IBSP, IFT25, IGF2R, IGSF6, IKZF1, ILKAP, INS, IPMK, IPPK, IQCJ, IQCJ-SCHIP1, IRF1, IRF2,
IWS1, JAG2, JUN, KCNQ2, KIF5C, KRT23, KRTDAP, LCORL, LGALS4, LIG1, LMCD1, LSP1, LYN, MAF1, MAGI2, MAP1B, MAP2K7, MAPK1, MAPK15, MAPK3, MAPK8, MAPRE2, MARK2, MAX, MBP,
MDM2, MGAM, MIMT1, MIR7-3HG, MIR760, MKLN1, MMUT, MOK, MTIF2, MTPN, MUSK, MYB, MYC, MYLK, MYLK3, NAV1, NCOR2, NFKBIA, NFKBIB, NME1, NME2, NOLC1, NPM1, NUCLEOLIN, NUP62,
NXT2, OAZ3, OCA2, ODC1, OGA, OGT, PACS1, PAX3, PDAP1, PDCL, PDP1, PHGDH, PIM1, PIM3, PKN1, PKN2, PLD2, PLEKHO1, PNKP, POLR2F, POLR2H, POLR3D, PPFIBP1, PPP1CC, PPP1R14C,
PPP1R14D, PPP1R17, PPP1R1A, PPP1R1B, PPP1R2, PPP4R1, PRKAR2B, PRKCE, PRKD1, PRPF3, PRPF4, PSAT1, PTEN, PTGES, PTGES3, PTPA, PUM3, R3HCC1L, RAB28, RAD9A, RALGAPB, RB1, RBL1, RCAN3, REL,
RELA, RIPOR2, RPL41, RPL5, RPS6KA1, RPS6KA2, RPS6KB1, S100A6, SDK1, SEC62, SKP1, SMDT1, SMPX, SNAPC4, SPI1, SPIB, SPP1, SRC, SRF, SRL, SRPX2, SSRP1, STARD10, SUB1, SUPT4H1,
SWI5, TAF1, TAF7, TAGLN3, TBCA, TBP, TCEA1, THTPA, TIMELESS, TNF, TOP1, TP53, TRHR, TRIM33, TSPYL2, TUBB4A, UBE2R2, UBTF, UHMK1, USF1, USP7, WEE1, XRCC1, YWHAB, YWHAG,
ZFP64, ZKSCAN3
